Organism: Rattus norvegicus
Source: Rat Genome Database disease ontology annotations
Evidence codes: IDA direct assay; IEP expression pattern; IMP mutant phenotype

Genes annotated directly (6):
- Ctsb (cathepsin B): IEP PMID:11788364
- Mb (myoglobin): IEP PMID:19823114
- Myod1 (myogenic differentiation 1): treatment, IDA PMID:19754672
- Myog (myogenin): IEP PMID:15738284
- Ngf (nerve growth factor): treatment, IMP PMID:26653267
- Ptn (pleiotrophin): IEP PMID:15160487

Disease: Skeletal Muscle Injuries
Dysfunction of skeletal muscle causally related to a traumatic, chemical, or other type of injury.
Identifier: DOID:9008444
Synonyms: injury of skeletal muscle; skeletal muscle injury; traumatic injury of skeletal muscle
Parent terms: is a muscular disease; is a Wounds and Injuries
